Organism: Homo sapiens
Source: miEAA, miRPathDB GO Biological process mature

microRNAs (8):
hsa-miR-155-3p hsa-miR-9-5p hsa-miR-34a-3p hsa-miR-1-3p hsa-miR-135a-5p hsa-miR-128-3p hsa-miR-205-5p hsa-miR-206

microRNA set: response to axon injury
